GO term: chemokine (C-C motif) ligand 5 signaling pathway
Species: Homo sapiens
Database: Gene Ontology annotations
Description: The series of molecular signals initiated by chemokine CCL5 binding to its receptor on the surface of a target cell, and ending with the regulation of a downstream cellular process, e.g. transcription.
Identifier: GO:0035689
Synonyms: CCL5-mediated signaling pathway; chemokine (C-C motif) ligand 5 signalling pathway; RANTES-mediated signaling pathway
Parent terms: is a chemokine-mediated signaling pathway
Aspect: biological process
Evidence codes: IDA direct assay

Genes annotated directly (1):
- CCL5 (C-C motif chemokine ligand 5): involved in, IDA PMID:9417081
